Organism: Homo sapiens
Source: Enrichr library Achilles fitness
Set type: genes whose shRNA knockdown changes the fitness of a cancer cell line more than in other lines
Resource: http://www.broadinstitute.org/achilles

Fitness increased (182):
AADAC, ABCC13, ADARB2, ADGRD2, ADGRE3, ALDH1B1, ALDOA, ANTXR2, ANXA4, AP3S2, APOA5, BCLAF3, BMP7, BRWD1, CARM1, CCT5, CD109, CD209, CDC42, CDH6, CELSR1, CENPU, CHFR, CHRNB2, CLSTN2,
CLXN, COX7A1, CPN1, CSF1, CTR9, CX3CL1, CYP26A1, DBN1, DDIT4, DHX15, EFHD1, EGFL6, EIF3E, EIF4A3, EML2, ERCC6, ETV6, FAS, FDX1, FOXK2, GALNT6, GCLC, GNAI2, GOLGA4, GUK1,
GYS2, HAS1, HLA-DRB1, HLA-DRB4, HNF4G, HNRNPH3, HOXA10, HPR, IFT27, INHBB, INPP5F, INTS12, ITPR3, KCNJ15, KDM4A, KDM5D, KIF5A, KRT17, KRT6A, KRT79, LAD1, LEO1, LRP3, LRRC74A, LRRFIP2,
LSM6, LYAR, MAD1L1, MAD2L1, MCM6, MDC1, MEST, MICU2, MIF, MLEC, MS4A6E, MTHFD1L, NAPEPLD, NEK2, NGF, NHLH2, NIN, NINJ1, NLRP12, NTRK3, NUP58, NUP93, OR6B3, OXSM, PAX8,
PCDHGA2, PCDHGA5, PCDHGB3, PEX1, PGP, PGRMC2, PIK3R5, PLA2G7, PLOD3, POLB, POLDIP3, POLG2, PPRC1, PSMC1, PSMD11, PSMD2, PTGR1, PTGS1, PTPRCAP, RABIF, RALBP1, RBM26, RBM5, RGL4, RGS11,
RHOT1, RNASE8, RNF19B, RUVBL1, SCN1B, SCN5A, SEM1, SERPINA12, SF3A1, SIN3A, SLC15A4, SLC17A7, SLC25A27, SLC28A1, SLC30A8, SLC31A1, SLC37A2, SLC39A5, SLC7A2, SLITRK4, SMPDL3B, SNRPC, SRSF1, SSBP2, SSRP1,
ST13P4, SULT1C4, TAF2, TAP2, TASP1, TCEA3, TCOF1, TGFB1I1, THOC6, THRAP3, TIMM8A, TM9SF3, TMEFF2, TNPO1, TPK1, TRIR, TSPOAP1, VAMP7, VHLL, WDR90, WEE1, WWTR1, YEATS4, YPEL2, ZBTB3,
ZNF154, ZNF382, ZNF48, ZNF600, ZNF766, ZNRF2, ZSCAN10

Fitness decreased (117):
AHCYL1, ALX3, BACH1, BCL2L1, BCLAF1, CACNA2D4, CALML5, CLASP2, CLCNKB, CLDN3, CPA6, CYBA, CYP2A6, DDX19B, DDX60, DTX2, EAF2, ENPP6, EPCAM, ERVFRD-1, FOXA1, FUBP1, GBX1, GPR143, GPX4,
GRINA, GSK3B, GTPBP4, GZMH, GZMM, H2AC8, HLA-A, HLA-B, HLA-G, HLA-H, HLA-J, HMGN1, HNRNPA1L2, HNRNPA3, HNRNPA3P1, HUWE1, IGF2BP1, IGFBP5, ILF2, INA, INPP5A, ITGA7, KCNJ5-AS1, KISS1R, LOC731605,
LUC7L2, MAPK14, MICU1, MT1F, MXRA5, MYBBP1A, MYEF2, MYL12A, MYL12B, NAPG, NAT8B, NOTCH3, NUCB1, NUP214, OR2G3, OR2L3, PARP8, PCBP1, PDIA6, PECR, PFN4, PGD, PIP4K2C, PIR, POFUT2,
POLR2G, PON1, POU2AF1, PRDM11, PRRG4, PSKH1, PSMA4, PSMB7, QARS, RAB11A, RAB22A, RAB31, RBM39, RHOT2, RNASE4, RNF138, RNF144A, RNF34, RYK, SKIL, SLC25A12, SLC6A10P, SNRPB, SPOCK3, SRSF7,
ST8SIA6, TGM5, TMED10, TMEM9, TMX3, TNFRSF8, TP53BP1, TRAF3, TRIM25, TWNK, UBC, UBE2A, UBR5, USPL1, VEZF1, VPS28, ZBTB18

Gene set: NCIH441-lung
